Small nucleolar RNA non-coding host genes (SNHG)
Homo sapiens, HGNC gene groups

Long non-coding genes that host snoRNA genes in either an intron or an exon on the same strand are named with the root symbol SNHG for 'small nucleolar RNA host gene', followed by a sequential number e.g. SNHG1 for 'small nucleolar RNA host gene 1'.   References: PMID:17468437, PMID:19446021.

Identifier: HGNC group 1839
Parent terms: subgroup of Small nucleolar RNA host genes; subgroup of Long non-coding RNAs

Members (37):
SNHG9, SNHG11, CCT6A2P, SNHG16, SNHG26, SNHG8, GAS5, SNHG14, SNHG12, SNHG18, SNHG29, SNHG19, SNHG31, SNHG6, SNHG10, SNHG30, CCT6A3P, SNHG22, SNHG1, SNHG33, SNHG21, DANCR, SNHG17, SNHG3, MEG8,
EPB41L4A-AS1, SNHG15, SNHG25, SNHG32, ZFAS1, SNHG5, SNHG4, SNHG20, SNHG27, SNHG7, RPL32P3, SNHG28
